Organism: Homo sapiens
Source: miEAA, miRPathDB GO Biological process mature

microRNAs (15):
- hsa-miR-494-3p
- hsa-miR-22-3p
- hsa-miR-126-3p
- hsa-miR-125a-5p
- hsa-miR-146a-5p
- hsa-miR-184
- hsa-miR-99a-5p
- hsa-miR-34a-5p
- hsa-miR-138-5p
- hsa-miR-451a
- hsa-miR-21-5p
- hsa-miR-422a
- hsa-miR-429
- hsa-miR-625-3p
- hsa-miR-125b-5p

microRNA set: lymphocyte homeostasis
